# ICD10:I49

Organism: Homo sapiens
Source: DISEASES (Jensen lab), knowledge channel; confidence from 1 to 5

Genes annotated directly (3):
- HCN4 (hyperpolarization activated cyclic nucleotide gated potassium channel 4): confidence 5, MedlinePlus
- MYH6 (myosin heavy chain 6): confidence 5, MedlinePlus
- SCN5A (sodium voltage-gated channel alpha subunit 5): confidence 5, MedlinePlus
